Gene set: hnf4
Species: Homo sapiens
Database: Harmonizome dataset GeneRIF Biological Term Annotations
Set type: biological term
Association: gene-biological term associations from literature-supported statements describing functions of genes
Measurement: association by literature curation

Genes (28):
AGT, AKR1C4, APOA4, F7, FMO3, FOXO1, FOXO6, G6PC1, GATA6, GCK, HNF1A, HNF4A, HNF4G, JAK2, MAPK1, MTTP, MUC4, MYC, NR1I2, PPARA, PPARGC1A, PRMT1, RB1, RXRA, SRC,
SREBF1, SUB1, TTR
